Gene list: NCIH1568
Species: Homo sapiens
Database: Harmonizome dataset CCLE Cell Line Gene CNV Profiles
Description: disease: adenocarcinoma; non-small cell lung cancer (lung primary) (Cell Line Ontology, CLO_0008001)
Set type: cell line
Association: gene-cell line associations by copy number variation of gene across cell lines
Measurement: copy number variation by microarray

High copy number (741):
CLN3, UAP1L1, GRIN1, FTX, SULT1A2, ENTPD2, APOBR, DPP7, NEO1, IL27, MAN1B1-DT, LINC02908, NPDC1, NUPR1, ABCA2, HCN4, MAN1B1, FUT7, SULT1A1, SAPCD2, SGF29, GJA5, PRKAB2, PDIA3P1, CHD1L,
ADPGK-AS1, MIR630, ADPGK, BBS4, HIGD2B, HEXA-AS1, HEXA, TMEM202, ARIH1, MIR5087, GPHRB, GJA8, CDNF, SUV39H2, HSPA14, NUDT5, LOC283070, DCLRE1C, MIR4480, OPTN, PHYH, PRPF18, UCMA, MCM10, BEND7,
MIR1265, FRMD4A, PDCD11, LINC00624, ACP6, BCL9, HYDIN2, LOC728989, FMO5, GOLGA6B, AKTIP, FAM107B, LOC643802, CDC123, CCDC3, MEIG1, CAMK1D, RPGRIP1L, CLEC18C, PRSS45P, FCGR1A, H3C13, H2BC20P, MTMR11, SF3B4,
MIR549A, VWC2, OTUD7B, MCF2, CHD9, RBL2, CDC14C, SUN3, HUS1, C7orf57, UPP1, PKD1L1, C3orf38, ZNF654, GFUS, CHD2, SEPHS1, ANKRD13C-DT, ANKRD13C, CEMIP, DHTKD1, SEC61A2, CRPPA-AS1, ZPBP, SPMIP7,
NBPF10, SEC22B, CGGBP1, HTR1F, H2BC21, H2AC20, H2AC21, POMZP3, PLEKHO1, ANP32E, CTH, SOSTDC1, ANKMY2, FIGNL1, IKZF1, HJV, VPS45, PSMB7, LOC100129034, ABCA13, NEK6, SV2A, BOLA1, CA14, APH1A,
C1orf54, CIART, PRPF3, DDC-AS1, DDC, PEX11B, NUDT17, GNRHR2, RBM8A, PIAS3, POLR3C, ANKRD35, LRRC72, TXNIP, ITGA10, POU1F1, CHMP2B, MIR4795, ANKRD34A, POLR3GL, LIX1L, VGLL3, MRPS21, CTSK, TCF7L2,
RPRD2, TARS2, ECM1, FALEC, GRB10, CRPPA, CTSS, HYDIN, HORMAD1, MCL1, MIR4257, ADAMTSL4, PDE4DIP, POM121L12, RNF115, LOC100133091, GOLPH3L, ENSA, CELF6, PKM, PARP6, SENP8, GRAMD2A, GALM, SRSF7,
NR2E3, THAP10, LARP6, COBL, REC114, NPTN, TBC1D21, CD276, INSYN1, STOML1, LOXL1, LOXL1-AS1, MYO9A, ARNT, SP140L, ZNF503-AS2, ZNF503, ZNF503-AS1, COMTD1, VDAC2, DNMT3A, LOC145837, TLE3, MIR629, LINC00593,
MIR1301, RPLP1, KIF23, EWSAT1, CT62, LRRC49, DTNB, POMC, ANP32A-IT1, MIR4312, DUSP13B, DUSP29, SAMD8, KAT6B, CORO2B, SLC35F6, CENPA, EGFR-AS1, EGFR, PAQR5, MIR2278, FEM1B, ITGA11, SPESP1, CIB4,
CIMIP2C, KCNK3, ASXL2, SLIT2-IT1, LOC392196, ZNF705D, ANP32A, OST4, MAPRE3, AGBL5, TMEM214, OTOF, ANK3, NBPF11, MRPS15, GLCE, EMILIN1, KHK, HPVC1, TAFA2, KIF3C, CENPO, PTRHD1, LCE2C, LCE2B,
LCE3A, LCE2D, LCE2A, KPLCE, LCE4A, DPYSL5, CLN6, ADK, EFNA4, DCST1, LOC100505666, ADAM15, EFNA3, LINC01446, OSCP1, CIBAR1-DT, MIR3189, UACA, FCGR1CP, RAB10, HADHA, SELENOI, DRC1, ADCY3, DNAJC27,
EFR3B, LRRC25, ISYNA1, SSBP4, RUNX1, KPRP, LCE1F, USP17L7, CDK1, USP17L2, FAM66D, FAM228A, VSTM2A-OT1, VSTM2A, GDF15, RNU5E-1, RNU5D-1, CADM2-AS2, SHC1, PYGO2, FLAD1, PBXIP1, PMVK, LENEP, CKS1B,
MIR4258, DCST2, ZBTB7B, LCE3D, LCE3E, CRCT1, LCE5A, CRNN, PFN4, FAM228B, CHRNB2, ADAR, NCOA1, ITSN2, GAREM2, LOC100133267, DEFB130A, HADHB, ADGRF3, DNAJC27-AS1, RHOBTB1, SPRR1A, SPRR4, AOPEP, EFNA1,
SLC50A1, DPM3, ADGRL2, KCNN3, FLG, FLG2, PRR9, LORICRIN, LELP1, SPRR2G, SPRR2C, PGPEP1, ELL, SHE, UBE2Q1, SPRR2F, SMCP, LCE6A, LCE1C, SPRR1B, SPRR3, IVL, SPRR2D, SPRR2A, SPRR2B,
PML, ISL2, NOTCH2NLA, S100A7P3, S100A7A, PGLYRP4, PGLYRP3, LCE1B, LCE1A, TDRD10, SPRR2E, OR6Q1, OR5M10, TYRO3P, NBPF4, NRG4, FBXO22-AS1, FBXO22, MIR4313, CIMAP1C, DNM1P35, S100A7, OR5M11, VAV3-AS1, HRNR, S100A11,
TCHH, RPTN, TCHHL1, RIPK2, S100A9, SH2D7, LOC91450, OR9Q2, IL6R, SLC39A1, DENND4B, CREB3L4, RPS27, CRTC2, JTB, RAB13, GATAD2B, SLC27A3, NPR1, ILF2, SNAPIN, OR9I1, SAMD13, UOX, DNASE2B,
IDH3A, CIB2, UBAP2L, S100A8, HAX1, LTAP1, LOC645752, AQP10, ATP8B2, BTBD18, SELENOH, SLC25A24, ZNHIT6, SEC61G, TPM3, MIR190B, CFAP141, OR9Q1, P2RX3, SLC43A1, RTN4RL2, CCN1, S100A6, PRG2, OR5B17,
OR5M1, APLNR, OR5M8, S100A14, S100A13, S100A16, S100A1, OR5B2, OR5B3, OR5B12, OR10W1, OR5B21, OR1S1, OR1S2, OR10Q1, RBPMS2, MIR1272, PLEKHO2, PIF1, S100A10, MRPL9, OAZ3, CHTOP, RIIAD1, TDRKH,
THEM5, THEM4, LINGO4, RORC, C2CD4D, LOC100132111, TIMM10, TBC1D2B, INTS3, RPF1, GNG5, SSX2IP, CTBS, LINC01555, MCOLN2, LPAR3, TSPAN3, CALB1, LINC00534, CNOT12, SSRP1, GOLGA6A, MAN2C1, MIR631, NEIL1,
COMMD4, PRKACB, TMEM266, GOLGA6D, GOLGA6C, PRMT2IP, OSGIN2, ACSBG1, UBE2L6, PRG3, SMTNL1, S100A5, MED19, SKIC8, DNAJA4, SLC43A3, TMX2, S100A4, S100A2, S100A3, ZDHHC5, TUFT1, HYKK, MIR554, CGN,
OR4C11, ETFA, CHRNA5, PSMA4, S100A12, IREB2, OR5AR1, OR9G1, OR9G9, OR5AP2, LRRC55, LPXN, ODF2L, CLCA2, IGDCC3, PDCD7, CLPX, UBAP1L, KBTBD13, SPG21, ANKDD1A, TTLL7, COL24A1, TRIP4, PCLAF,
OAZ2, CTNND1, SNX27, CELF3, CILP, ZNF609, DECR1, CLP1, SERPING1, GABPB2, LYSMD1, TIPE2, SEMA6C, C1orf56, MLLT11, CDC42SE1, TMEM64, HENMT1, MCOLN3, ST20-AS1, ST20-MTHFS, MTHFS, EEIG2, ST20, OR5M3,
OR5M9, LOC253044, LINGO1, LINC00597, UBL7-DT, UBL7, PSTPIP1, PRMT6, LINC01140, SETDB1, BNIPL, ANXA9, PRUNE1, MINDY1, CERS2, MIR4423, DNAI3, OR9G4, LOC283731, NBPF6, ACBD7, OLAH, SNX33, CSPG4, NECAB1,
PPCDC, CRABP1, NUP210L, SCAMP5, LMO4, MTFMT, RASL12, SLC51B, HS2ST1, LOC646626, BCL10, SYDE2, C1orf52, CHRNB4, CHRNA3, OR8U3, MINAR1, CLCA4, CTSH, MORF4L1, ADAMTS7, MIR184, ISLR2, ISLR, IGDCC4,
STRA6, TMED3, CLCA1, PARP16, NBN, YPEL4, MIR130A, SCNM1, TNFAIP8L2-SCNM1, SIN3A, PRPF38B, FNDC7, OR8J1, BCL2A1, OR8K1, RCN2, TMOD4, VPS72, UBE2Q2, SEMA7A, LINC00927, CYP11A1, LOC729739, IMP3, OR8U1,
NBPF9, TMX2-CTNND1, EDC3, CLK3, SNORD18B, SNORD18A, SNORD16, RPL4, SNORD18C, SCAMP2, ARID3B, FAM219B, MPI, SNUPN, RPP25, COX5A, LINC01364, OR5AK2, PTPN9, RAB11A, CLCA3P, RASGRF1, LOC646938, ANKRD34C, MIR4311,
CCDC33, ZNF687, PI4KB, RFX5, PSMD4, PIP5K1A, MIR190A, NFX1, OR8K3, OR8H1, SH3GLB1, OR5AK4P, STXBP3, OR4C15, HMG20A, SELENOF, CYP1A1, SNAPC5, SCARNA14, CYP1A2, MIR4513, CSK, LMAN1L, CPLX3, ULK3,
DIS3L, TIPIN, SELENBP1, OR5T1, OR4A15, INTS14, SNX22, PPIB, TLN2, DPP8, OR5T3, SNX1, PSMB4, LACTB, RPS27L, MIR4511, APH1B, CHMP5, CA12, ZFAND6, FAH, TRIM51HP, MIR5688, OR4C16, LOC729911,
TRIM48, MAP2K1, USP3-AS1, FBXL22, SMAD6, LCTL, ZWILCH, C15orf61, IQCH-AS1, IQCH, NTNG1, OR4A16, POGZ, ARNT2, CSNK1G1, TPM1, BAG1, SPINK4, CIAO2A, RAB8B, SLC24A1, DENND4A, ABHD17C, DNAJA1, B4GALT1,
AAGAB, MEGF11, DAPK2, OR4C46, SMU1, PEAK1, VAV3, OR8U8, USP3, OR4C6, SMAD3, HERC1, OR4A5, OR4F17, SKOR1

Low copy number (525):
MIR181D, TMC1, MIR23AHG, ADAMTS6, MIR27A, ACSL1, MIR23A, MIR181C, AGAP7P, NANOS3, MIR24-2, RASGEF1A, LINC00305, ZBTB11-AS1, IMPG2, RPL24, ZBTB11, TRMT10C, PCNP, ARB2BP, PDCL3P4, LNP1, TOMM70, CDC50CP, CEP97,
TBC1D23, TFG, SKAP1, ERBB2, OR5AC2, OR5H1, OR5H14, OR5H15, OR5H2, OR5H6, OR5K4, OR5K1, OR5K3, GPR15, CLDND1, OR5K2, ST3GAL6-AS1, ST3GAL6, LINC00879, SENP7, ZNF670, TEX101, RETNLB, LINC00636, HHLA2,
LINC00635, BBX, IFT57, CCDC54, CIP2A, DZIP3, MIR3921, TMEM45A, NIT2, NXPE3, NFKBIZ, ZPLD1, LOC152225, GABRR3, RIOX2, CRYBG3, ARL6, CPOX, NSUN3, DHFR2, STX19, TRAT1, DCBLD2, RBP4, FFAR4,
CD47, RBM33, DDX52, ZNF670-ZNF695, SYNRG, GOLGA8T, ERAP2, PROS1, KANSL1-AS1, COL8A1, LINC00882, LMX1B, CBLB, BMP6, CBARP, LINC02249, TCF4, GDF10, SBNO2, MYH15, ABI3BP, SYT15, GPRIN2, ARL13B, FEM1A,
CHRFAM7A, DLC1, UBE2B, CDKL3, GDF2, TNFRSF10B, KANSL1, TUBB8, AKR1C3, MORC1, FRMD8P1, RPS4X, LAS1L, ITGB1BP2, GJB1, NONO, ZMYM3, INGX, YIPF6, LINC00891, LOC100132741, TAF1, OGT, NALF2, SNX12,
DLG3, GDPD2, PDZD11, ARR3, KIF4A, RAB41, PJA1, TEX11, SLC7A3, AWAT1, IGBP1, EFNB1, LOC284294, ZC4H2, ZC3H12B, LTK, ALCAM, OIP5-AS1, CHP1, NDUFAF1, IYD, HSF2BP, EPHA6, CMSS1, FILIP1L,
ITPKA, RTF1, EXD1, ADGRG7, MIR676, IRF2, RPS26P11, PIN4, FOXO4, GCNA, CXorf65, IL2RG, CITED1, ERCC6L, CXCR3, P2RY4, STARD8, OIP5, NUSAP1, ZNF488, UPF2, AWAT2, TENM3, FLJ44635, NLGN3,
MTMR8, LINC01278, AR, AMER1, SPIN4, ASB12, MED12, CTAGE1, FOXN3, SFTA1P, LINC00710, CELF2-AS2, CTSLP2, OTUD6A, AKR1C1, MIR1468, MIR223, EDA2R, STK11, SHLD2P3, DIAPH3-AS2, PSD2, FRMPD2, GUCA1C, NPY4R,
LOC340357, PROSER2-AS1, PCDH17, HNRNPA1P33, LINC00705, MANCR, RBP3, ECHDC3, LOC728175, SCAP, PITRM1-AS1, PCDH20, MIR3169, HDAC8, ORM2, ITIH2, KIN, ATP5F1C, ZXDB, PROSER2, SPIN2A, USP6NL, AKR1E2, PCDH9-AS3, RTL5,
ARHGEF9, DIAPH3-AS1, OR2T5, OR7E156P, ITIH5, TAF3, GATA3-AS1, VCF2, PAGE2, PAGE5, USP51, MAGEH1, MIR4536-1, PAGE3, ACTR3BP5, LINC00999, PITRM1, HEPH, VSIG4, LRRC37A2, NFIC, LINC01194, SFMBT2, ZNF14, LINC00700,
ZXDA, ALAS2, PAGE2B, UBQLN2, FOXR2, SPIN2B, GATA3, SEPTIN7P9, KLF6, PCDH9-AS2, WHAMMP1, PFKP, LINC00200, ADARB2-AS1, FRG1, IDI1, IDI2-AS1, IDI2, GTPBP4, LARP4B, TRO, SNORA11, PFKFB1, MTRNR2L10, KLF8,
RRAGB, MIR5699, DIP2C-AS1, TDRD3, AKR1C6P, CASP3, GNL3L, ITIH6, MAGED2, HSD17B7P2, LINC00550, FAAH2, APEX2, UQCRBP1, SPIN3, LOC644669, PSG5, FGD1, TSR2, NSF, NDUFB11, RBM10, INE1, USP11, CDK16,
UBA1, LOC100129055, ZNF33A, CENPU, ESCO1, WNK3, FAM120C, MSN, SNORA11C, ARAF, CFP, ZNF25, LINC01545, RGN, JADE3, PRIMPOL, SSX5, CLEC18A, MIR4269, ING2, LOC389247, LRRC37A, ZMYND11, CIBAR1P2, WWC2-AS2,
RBBP8, MIR4741, ELK1, HSD17B10, RIBC1, MIR98, HUWE1, MIRLET7F2, SMC1A, OPHN1, ZNF37A, ZNF157, MIR4769, TIMP1, ZNF41, SYN1, ZNF182, RP2, LINC00842, SSX3, CLDN24, CLDN22, WWC2, WDR37, MGC16025,
HSP90AA4P, TRAPPC11, RWDD4, CDKN2AIP, GREB1L, TRPV2, SNORD49A, SNORD49B, SNORD65, UXT-AS1, UXT, SNHG29, TSPYL2, GPR173, ZNF33BP1, CXXC1P1, FTSJ1, SLC38A5, LINC01098, EBP, PORCN, PDXDC2P-NPIPB14P, CFAP97, PRR20E, PRR20C,
PRR20D, PRR20A, PRR20B, MAGED1, GSPT2, ZNF248, RBFOX3, LRRC75A, SSX7, XAGE5, SPANXN5, XAGE3, KDM5C, DGAT2L6, EDA, MTRNR2L7, SSX8P, GAGE12F, GAGE8, GAGE13, GAGE2B, GAGE4, FOXP3, GAGE12I, GAGE7,
GAGE12J, GAGE2C, GAGE2D, PPP1R3F, GAGE5, GAGE2A, GAGE2E, RBM3, GAGE12C, TBC1D25, GAGE6, WDR13, GAGE12D, GAGE12E, GAGE12G, CCDC22, CACNA1F, GAGE1, GAGE12H, GAGE12B, SSX1, LRP2BP, ANKRD37, SLC25A4, LOC646214,
IQSEC2, GPR158, ZNF81, SLC9A7, KIAA1217, PQBP1, MAGIX, PLP2, GATA1, PCSK1N, SLC35A2, PIM2, PRICKLE3, WDR45, ERAS, CCNB3, TIMM17B, GPKOW, SYP, WAS, SUV39H1, GLOD5, MIR502, MIR501, MIR532,
MIR660, MIR362, MIR188, MIR500B, MIR500A, CFAP96, CCDC110, UFSP2, ROCK1, STOX2, CELF2, LINC01093, SLED1, CCDC120, KCND1, HDAC6, OTUD5, GRIPAP1, PRAF2, TFE3, AKAP4, LINC00701, DIAPH3, CABYR, PDLIM3,
SNX25, DGKK, BMP15, NUDT11, RMC1, MIR3945, LOC731424, NPC1, CXADRP2, PAGE1, USP27X-DT, PAGE4, USP27X, MIR320C2, ANKRD29, NUDT10, TTC39C, SH2B2, HELT, CABLES1, PHF8, NHSL2, RIOK3, FZD8, MIR4683,
MYL10, MIR4285, SPDYE6, KLKB1, LAMA3, GJD4, FLJ38576, CYP4V2, ARL17B, DCTD, OR2T3, LINC01060, MTNR1A, TLR3, HRH4, IMPACT, OSBPL1A, ZNF438, ZFP42, RNU6-71P, F11, TRG-AS1, PRSS2, TRIML2, LOC339975
